Organism: Homo sapiens
Source: Enrichr library Rummagene kinases
Set type: gene sets mined from supplementary tables of open-access papers
Resource: https://rummagene.com/

Genes (91):
- LAMB2 (laminin subunit beta 2)
- MMP13 (matrix metallopeptidase 13)
- FAS (Fas cell surface death receptor)
- FGF2 (fibroblast growth factor 2)
- COL11A1 (collagen type XI alpha 1 chain)
- TNFRSF11B (TNF receptor superfamily member 11b)
- CCL3L1 (C-C motif chemokine ligand 3 like 1)
- PGF (placental growth factor)
- LAMA1 (laminin subunit alpha 1)
- IGFBP5 (insulin like growth factor binding protein 5)
- COL3A1 (collagen type III alpha 1 chain)
- COL10A1 (collagen type X alpha 1 chain)
- NOS2 (nitric oxide synthase 2)
- LAMA2 (laminin subunit alpha 2)
- ANG (angiogenin)
- CXCL5 (C-X-C motif chemokine ligand 5)
- COL18A1 (collagen type XVIII alpha 1 chain)
- LAMA5 (laminin subunit alpha 5)
- TIMP2 (TIMP metallopeptidase inhibitor 2)
- CSF3 (colony stimulating factor 3)
- MMP14 (matrix metallopeptidase 14)
- IGFBP3 (insulin like growth factor binding protein 3)
- IGF2BP2 (insulin like growth factor 2 mRNA binding protein 2)
- IL15 (interleukin 15)
- SERPINE1 (serpin family E member 1)
- COL5A1 (collagen type V alpha 1 chain)
- PLAT (plasminogen activator, tissue type)
- CTSB (cathepsin B)
- EGFR (epidermal growth factor receptor)
- CXCL11 (C-X-C motif chemokine ligand 11)
- COL4A1 (collagen type IV alpha 1 chain)
- CCL3L3 (C-C motif chemokine ligand 3 like 3)
- CSF2 (colony stimulating factor 2)
- MMP10 (matrix metallopeptidase 10)
- COL6A1 (collagen type VI alpha 1 chain)
- IL6 (interleukin 6)
- IL1B (interleukin 1 beta)
- ICAM1 (intercellular adhesion molecule 1)
- CCL1 (C-C motif chemokine ligand 1)
- EGF (epidermal growth factor)
- COL1A2 (collagen type I alpha 2 chain)
- CCL2 (C-C motif chemokine ligand 2)
- IL1A (interleukin 1 alpha)
- TNFRSF1A (TNF receptor superfamily member 1A)
- CCL8 (C-C motif chemokine ligand 8)
- COL4A2 (collagen type IV alpha 2 chain)
- CCL13 (C-C motif chemokine ligand 13)
- COL1A1 (collagen type I alpha 1 chain)
- LAMA3 (laminin subunit alpha 3)
- IGFBP6 (insulin like growth factor binding protein 6)
- CCL20 (C-C motif chemokine ligand 20)
- IGFBP7 (insulin like growth factor binding protein 7)
- IL13 (interleukin 13)
- COL9A1 (collagen type IX alpha 1 chain)
- FGF7 (fibroblast growth factor 7)
- CXCL3 (C-X-C motif chemokine ligand 3)
- COL4A3 (collagen type IV alpha 3 chain)
- CXCL12 (C-X-C motif chemokine ligand 12)
- MIF (macrophage migration inhibitory factor)
- HGF (hepatocyte growth factor)
- CCL18 (C-C motif chemokine ligand 18)
- LAMB3 (laminin subunit beta 3)
- MMP3 (matrix metallopeptidase 3)
- CCL3 (C-C motif chemokine ligand 3)
- IFNG (interferon gamma)
- LAMC1 (laminin subunit gamma 1)
- PLAU (plasminogen activator, urokinase)
- TNFRSF1B (TNF receptor superfamily member 1B)
- MMP12 (matrix metallopeptidase 12)
- CXCL6 (C-X-C motif chemokine ligand 6)
- IL7 (interleukin 7)
- SERPINB2 (serpin family B member 2)
- FN1 (fibronectin 1)
- NRG1 (neuregulin 1)
- CCL26 (C-C motif chemokine ligand 26)
- CCL25 (C-C motif chemokine ligand 25)
- CXCL2 (C-X-C motif chemokine ligand 2)
- NGF (nerve growth factor)
- PLAUR (plasminogen activator, urokinase receptor)
- IGFBP4 (insulin like growth factor binding protein 4)
- COL8A2 (collagen type VIII alpha 2 chain)
- VEGFA (vascular endothelial growth factor A)
- CXCL1 (C-X-C motif chemokine ligand 1)
- TIMP1 (TIMP metallopeptidase inhibitor 1)
- IL6ST (interleukin 6 cytokine family signal transducer)
- CCL11 (C-C motif chemokine ligand 11)
- COL5A2 (collagen type V alpha 2 chain)
- COL2A1 (collagen type II alpha 1 chain)
- LAMB1 (laminin subunit beta 1)
- CXCL13 (C-X-C motif chemokine ligand 13)
- NOS3 (nitric oxide synthase 3)

Gene set: PMC5570667-NIHMS890365-supplement-supp table1.xlsx-SASP Genes - MMTV-HER2 tumors-SASP Genes Full ERBB2
Study: PMC5570667
